LIPA
Homo sapiens, miEAA, NPInter mature

microRNAs (87):
- hsa-miR-301b-3p
- hsa-miR-548a-5p
- hsa-miR-559
- hsa-miR-3074-3p
- hsa-miR-361-3p
- hsa-miR-130a-3p
- hsa-miR-548u
- hsa-miR-3145-3p
- hsa-miR-744-3p
- hsa-miR-181b-5p
- hsa-miR-18a-3p
- hsa-miR-516a-3p
- hsa-miR-144-3p
- hsa-miR-181d-5p
- hsa-miR-150-3p
- hsa-miR-301a-3p
- hsa-miR-143-3p
- hsa-miR-146a-3p
- hsa-miR-548j-5p
- hsa-miR-548x-3p
- hsa-miR-548c-3p
- hsa-miR-4311
- hsa-miR-1322
- hsa-miR-520d-3p
- hsa-miR-223-3p
- hsa-miR-641
- hsa-miR-617
- hsa-miR-4276
- hsa-miR-548f-3p
- hsa-miR-548t-5p
- hsa-miR-374a-3p
- hsa-miR-449c-3p
- hsa-miR-2276-3p
- hsa-miR-15b-3p
- hsa-miR-590-3p
- hsa-miR-1265
- hsa-miR-376a-5p
- hsa-miR-3143
- hsa-miR-100-3p
- hsa-miR-2115-3p
- hsa-miR-548b-3p
- hsa-miR-576-3p
- hsa-miR-448
- hsa-miR-454-3p
- hsa-miR-208b-3p
- hsa-miR-524-3p
- hsa-miR-466
- hsa-miR-556-3p
- hsa-miR-545-3p
- hsa-miR-3160-3p
- hsa-miR-4319
- hsa-miR-208a-3p
- hsa-miR-194-5p
- hsa-miR-15a-3p
- hsa-miR-125b-1-3p
- hsa-miR-146b-3p
- hsa-miR-567
- hsa-miR-548h-5p
- hsa-miR-670-3p
- hsa-miR-541-3p
- hsa-miR-892b
- hsa-miR-548e-3p
- hsa-miR-549a-3p
- hsa-miR-646
- hsa-miR-516b-3p
- hsa-miR-497-3p
- hsa-miR-570-3p
- hsa-miR-1184
- hsa-miR-616-3p
- hsa-miR-181c-3p
- hsa-miR-584-5p
- hsa-miR-877-3p
- hsa-miR-548i
- hsa-miR-18b-3p
- hsa-miR-548d-3p
- hsa-miR-3166
- hsa-miR-548w
- hsa-miR-16-1-3p
- hsa-miR-548a-3p
- hsa-miR-4295
- hsa-miR-499a-3p
- hsa-miR-1301-3p
- hsa-miR-135a-3p
- hsa-miR-561-3p
- hsa-miR-130b-3p
- hsa-miR-548n
- hsa-miR-125a-3p
